microRNA set: CCCCGGG
Species: Homo sapiens
Database: miEAA, miRBase Seed family mature

microRNAs (1):
- hsa-miR-5587-3p
